Disease: Hyperlipidemia, Combined, 1
Species: Rattus norvegicus
Database: Rat Genome Database disease ontology annotations
Identifier: DOID:9005097
Synonyms: FCHL1; Hyperlipidemia, Familial Combined, 1; HYPLIP1
Parent terms: is a familial combined hyperlipidemia
Evidence codes: ISO sequence orthology

Genes annotated directly (1):
- Usf1 (upstream transcription factor 1): susceptibility, ISO from OMIM
